Organism: Homo sapiens
Source: Harmonizome dataset Reactome Pathways 2024
Set type: pathway
Association: protein-pathway associations from curated pathways
Measurement: association by literature curation

Genes (88):
AURKAIP1, CHCHD1, DAP3, ERAL1, GADD45GIP1, GFM1, KGD4, MRPL1, MRPL10, MRPL11, MRPL12, MRPL13, MRPL14, MRPL15, MRPL16, MRPL17, MRPL18, MRPL19, MRPL2, MRPL20, MRPL21, MRPL22, MRPL23, MRPL24, MRPL27,
MRPL28, MRPL3, MRPL30, MRPL32, MRPL33, MRPL34, MRPL35, MRPL36, MRPL37, MRPL38, MRPL39, MRPL4, MRPL40, MRPL41, MRPL42, MRPL43, MRPL44, MRPL45, MRPL46, MRPL47, MRPL48, MRPL49, MRPL50, MRPL51, MRPL52,
MRPL53, MRPL54, MRPL55, MRPL57, MRPL58, MRPL9, MRPS10, MRPS11, MRPS14, MRPS15, MRPS16, MRPS17, MRPS18A, MRPS18B, MRPS18C, MRPS2, MRPS21, MRPS22, MRPS23, MRPS24, MRPS25, MRPS26, MRPS27, MRPS28, MRPS30,
MRPS31, MRPS33, MRPS34, MRPS35, MRPS5, MRPS6, MRPS7, MRPS9, OXA1L, PTCD3, RPS12, TSFM, TUFM

Gene list: Mitochondrial translation elongation
Link: https://reactome.org/PathwayBrowser/#/R-HSA-5389840
